Organism: Homo sapiens
Source: Harmonizome dataset GWASdb SNP-Phenotype Associations
Set type: phenotype
Association: gene-phenotype associations by manual GWAS curation
Measurement: genetic association by data aggregation from genome-wide association and other genetic association studies

Genes (51):
TENM2, OTOF, FBXO38, UHRF2, GRID1, TBC1D1, CAMTA1, GLT6D1, ADGRE1, NKAIN2, BIRC5, TIMP2, WDR73, LBP, THSD4, IGF2R, ROBO2, ACTN2, CSMD1, ERC2, ROCK1P1, ST20, ACTN1, LRP1B, SCN2A,
ZNF579, TGIF1, ETNK2, ERGIC1, KCNJ16, RBFOX1, PSMA8, HYCC1, NLGN1, CCDC13, KDM4B, NPAP1, GRIK1, NKAIN3, ABCA1, GPN1, IQSEC1, FOXA1, ITGA8, FAM135B, HLA-DOA, PTPRT, SMURF2, HS6ST2, CDH13,
STARD8

Set: abnormality of the gingiva
Any abnormality of the gingiva (also known as gums). (Human Phenotype Ontology, HP_0000168)
Link: http://jjwanglab.org/gwasdb/gwasdb2/gwasdb2/go_trait/HP:0000168
